# abdominal 5 v'es2 neuron

Organism: Drosophila melanogaster
Source: FlyBase phenotype annotations (phenotypic class, or the anatomical structure affected)

Any v'es2 neuron (FBbt:00002050) that has its soma located in some larval abdominal segment 5 (FBbt:00001752).

Genes whose perturbation gives this phenotype (1):
- Poxn (Pox neuro): Poxn<70> PMID:11277402

Identifier: FBbt:00002513
Parent terms: is a larval abdominal 5 neuron; is a v'es2 neuron
